# MBNL1

Organism: Homo sapiens
Source: miEAA, miRTarBase mature

microRNAs (121):
hsa-let-7a-3p, hsa-let-7b-3p, hsa-let-7f-1-3p, hsa-let-7f-2-3p, hsa-miR-101-3p, hsa-miR-10b-5p, hsa-miR-1185-1-3p, hsa-miR-1185-2-3p, hsa-miR-122b-5p, hsa-miR-1238-3p, hsa-miR-124-3p, hsa-miR-1301-3p, hsa-miR-130a-3p, hsa-miR-130b-3p, hsa-miR-135a-5p, hsa-miR-135b-5p, hsa-miR-138-2-3p, hsa-miR-144-3p, hsa-miR-1468-3p, hsa-miR-153-5p, hsa-miR-17-5p, hsa-miR-188-5p, hsa-miR-19a-3p, hsa-miR-19b-3p, hsa-miR-203a-3p,
hsa-miR-204-5p, hsa-miR-21-5p, hsa-miR-211-5p, hsa-miR-218-5p, hsa-miR-219a-5p, hsa-miR-221-3p, hsa-miR-300, hsa-miR-301a-3p, hsa-miR-301b-3p, hsa-miR-302a-3p, hsa-miR-302b-3p, hsa-miR-302c-3p, hsa-miR-302d-3p, hsa-miR-302e, hsa-miR-30a-5p, hsa-miR-30b-5p, hsa-miR-30e-5p, hsa-miR-3124-3p, hsa-miR-3161, hsa-miR-335-3p, hsa-miR-335-5p, hsa-miR-3606-3p, hsa-miR-3666, hsa-miR-372-3p, hsa-miR-373-3p,
hsa-miR-374b-3p, hsa-miR-381-3p, hsa-miR-4287, hsa-miR-4295, hsa-miR-4318, hsa-miR-433-3p, hsa-miR-4330, hsa-miR-4445-5p, hsa-miR-4482-3p, hsa-miR-454-3p, hsa-miR-4660, hsa-miR-4666a-3p, hsa-miR-4685-3p, hsa-miR-4693-5p, hsa-miR-4694-3p, hsa-miR-4711-3p, hsa-miR-4713-5p, hsa-miR-4714-3p, hsa-miR-4775, hsa-miR-4782-3p, hsa-miR-491-3p, hsa-miR-500a-5p, hsa-miR-5047, hsa-miR-508-3p, hsa-miR-513a-3p,
hsa-miR-513c-3p, hsa-miR-5197-5p, hsa-miR-519a-3p, hsa-miR-519b-3p, hsa-miR-519c-3p, hsa-miR-520a-3p, hsa-miR-520b-3p, hsa-miR-520c-3p, hsa-miR-520d-3p, hsa-miR-520e-3p, hsa-miR-548aj-5p, hsa-miR-548aw, hsa-miR-548f-5p, hsa-miR-548g-5p, hsa-miR-548x-5p, hsa-miR-552-5p, hsa-miR-5583-3p, hsa-miR-5680, hsa-miR-576-5p, hsa-miR-580-3p, hsa-miR-590-3p, hsa-miR-590-5p, hsa-miR-628-5p, hsa-miR-629-3p, hsa-miR-670-3p,
hsa-miR-6760-3p, hsa-miR-6766-3p, hsa-miR-6780a-3p, hsa-miR-6790-3p, hsa-miR-6821-3p, hsa-miR-6832-3p, hsa-miR-6866-3p, hsa-miR-6867-3p, hsa-miR-6881-3p, hsa-miR-7111-3p, hsa-miR-7113-3p, hsa-miR-7154-5p, hsa-miR-8064, hsa-miR-8075, hsa-miR-877-3p, hsa-miR-889-5p, hsa-miR-892a, hsa-miR-92a-3p, hsa-miR-92b-3p, hsa-miR-936, hsa-miR-98-3p
